# Endothelial cell, Esophagus, Esophageal Squamous Cell Carcinoma

Organism: Homo sapiens
Source: CellMarker 2.0
Tissue: Esophagus
Condition: Esophageal Squamous Cell Carcinoma

Marker genes (5):
- CDH5 (cadherin 5): experiment (PMID 34489433)
- ENG (endoglin): experiment (PMID 34489433)
- PECAM1 (platelet and endothelial cell adhesion molecule 1): experiment (PMID 34489433)
- RAMP2 (receptor activity modifying protein 2): experiment (PMID 34192657)
- VWF (von Willebrand factor): experiment (PMID 34192657, 34489433)

Cell Ontology: CL:0000115
Papers: Dissecting the single-cell transcriptome network underlying esophagus non-malignant tissues and esophageal squamous cell carcinoma. EBioMedicine 2021 (PMID 34192657) | Dissecting esophageal squamous-cell carcinoma ecosystem by single-cell transcriptomic analysis. Nature communications 2021 (PMID 34489433)
